positive regulation of innate immune response
Macaca mulatta, Gene Ontology annotations

Any process that activates or increases the frequency, rate or extent of the innate immune response, the organism's first line of defense against infection.

Identifier: GO:0045089
Synonyms: up regulation of innate immune response; up-regulation of innate immune response; upregulation of innate immune response
Parent terms: is a positive regulation of response to biotic stimulus; is a positive regulation of defense response; is a positive regulation of response to external stimulus; is a regulation of innate immune response; is a positive regulation of immune response
Regulates: positively regulates innate immune response
Child terms with annotated genes: activation of innate immune response (134); positive regulation of natural killer cell mediated immunity (24); positive regulation of complement activation, alternative pathway (1); positive regulation of respiratory burst involved in inflammatory response (1); positive regulation of response to type II interferon (2); positive regulation of type I interferon-mediated signaling pathway (15); positive regulation of pattern recognition receptor signaling pathway (78); positive regulation of antifungal innate immune response (2)
Aspect: biological process
Evidence codes: IBA biological aspect of ancestor; IEA electronic annotation; ISS sequence or structural similarity

Genes annotated directly (4):
- FADD (Fas associated via death domain): involved in, IBA
- AKIRIN2 (akirin 2): involved in, IBA
- PLSCR2 (phospholipid scramblase 2): involved in, IBA
- PLSCR1 (phospholipid scramblase 1): involved in, ISS

Genes annotated directly: involved in, IEA (20):
FPR2, TRIM56, EREG, POLR3D, HMGB2, HAVCR2, POLR3C, CPT1A, TLR8, RIOK3, RALB, POLR3G, SLC15A4, NMI, ZDHHC4, POLR3B, POLR3F, IFI35, IRF7, TASL

Further genes annotated to more specific terms (225):
A0A5F7ZLK6, ADCY7, AIM2, ALPK1, ANKRD17, AP1G1, AP3B1, BCL10, BECN1, BRCC3, BTK, CADM1, CASP6, CASR, CCDC134, CCDC92, CD14, CD160, CD226, CD274, CD300LF, CD36, CFP, CGAS, CHUK,
CLEC4E, CLEC6A, CLEC7A, CLNK, CLPB, CMTM7, CREBBP, CRTAM, CYBA, DDX3X, DDX41, DDX60, DHX33, DHX35, DHX58, ECSIT, EGFR, EP300, F2RL1, F6S178, FFAR2, GDI1, HDAC6, HERC5, HEXIM1,
HSP90AA1, HSP90B1, IFI16, IKBKB, IKBKE, IL12A, IL12B, IL21, INAVA, IPO5, IRAK1, IRAK2, IRAK4, IRF1, IRF2, IRF3, IRF5, KAT2A, KCNK6, KLRC1, KLRC2, KLRD1, KLRK1, LACC1, LATS1,
LATS2, LBP, LOC694289, LOC712405, LOC713490, LOC714190, LOC718576, LOC718594, LOC720054, LRCH4, LRRC19, LTF, LY96, LYN, MAMU-E, MAMU-F, MAP3K7, MAPK8, MAPKAPK2, MAPKAPK3, MARCHF5, MARK4, MATR3, MAVS, MBL2,
MFHAS1, MMP12, MNDA, MSR1, MUL1, MYD88, MYO1F, NAGK, NCR3, NECTIN2, NEK7, NFKBIA, NLRC4, NLRC5, NLRP1, NLRP10, NLRP3, NLRP6, NOD1, NOD2, NONO, NR1H3, NR1H4, NXPE3, OAS1,
OAS3, OASL, OTULIN, PAK1, PAK2, PAK3, PARP9, PHB1, PHB2, PIK3AP1, PIK3C3, PIKFYVE, PJA2, PLCG2, PQBP1, PRKCE, PRKD1, PRKDC, PSPC1, PTPN22, PUM1, PUM2, PVR, PYCARD, PYHIN1,
RAB11FIP2, RASGRP1, RASGRP4, RBM47, RELA, RIGI, RIPK2, RNF135, RNF144A, RNF34, RNF39, RPS6KA3, RSAD2, RTN4, SCIMP, SFPQ, SIN3A, SLAMF6, SLC15A3, SLC19A1, SLC46A2, SPI1, STING1, SYK, TAB1,
TBK1, TICAM1, TICAM2, TIFA, TIFAB, TIRAP, TLR1, TLR10, TLR2, TLR3, TLR4, TLR5, TLR6, TLR7, TLR9, TNIP2, TNIP3, TOMM70, TRAF3, TRAF3IP3, TRAF6, TRIL, TRIM10, TRIM15, TRIM3,
TRIM41, TRIM5, TRIM6, TRIM62, TRIM69, TYROBP, UBE2K, UNC93B1, USP15, USP27X, USP50, WDFY1, WNT5A, XIAP, XRCC5, XRCC6, YWHAE, ZBP1, ZC3HAV1, ZCCHC3, ZDHHC1, ZDHHC5, ZDHHC9, ZNFX1, ZNRF1
